Organism: Homo sapiens
Source: Gene Ontology annotations
Aspect: molecular function
Evidence codes: IDA direct assay; IEA electronic annotation; IPI physical interaction

Genes annotated directly (6):
- FBL (fibrillarin rRNA 2'-O-methyltransferase): enables, IPI with TAF9 PMID:17636026
- ZNHIT6 (zinc finger HIT-type containing 6): enables, IPI with TAF9 PMID:17636026
- NOP58 (NOP58 ribonucleoprotein): enables, IPI with TAF9 PMID:17636026
- TP53 (tumor protein p53): enables, IPI with TAF1 PMID:24289924
- AHR (aryl hydrocarbon receptor): enables, IPI with TAF4 PMID:15641800; IPI with TAF4, TBP, TAF6 PMID:15641800; IPI with TAF6 PMID:15641800
- EDF1 (endothelial differentiation related factor 1): enables, IDA PMID:12040021

Genes annotated directly: enables, IEA (4):
- ERCC1 (ERCC excision repair 1, endonuclease non-catalytic subunit)
- ERCC4 (ERCC excision repair 4, endonuclease catalytic subunit)
- RUVBL1 (RuvB like AAA ATPase 1)
- RUVBL2 (RuvB like AAA ATPase 2)

GO term: TFIID-class transcription factor complex binding
Binding to a general RNA polymerase II transcription factor belonging to the TFIID complex, one of the factors involved in formation of the preinitiation complex (PIC) by RNA polymerase II.
Identifier: GO:0001094
Synonyms: TFIID-class transcription factor binding
Parent terms: is a RNA polymerase II general transcription initiation factor binding
